Disease: basal ganglia cerebrovascular disease
Species: Drosophila melanogaster
Database: Alliance of Genome Resources disease annotations
Description: A pathological condition caused by impaired blood flow in the basal regions of cerebral hemispheres (BASAL GANGLIA), such as INFARCTION; HEMORRHAGE; or ISCHEMIA in vessels of this brain region including the lateral lenticulostriate arteries. Primary clinical manifestations include involuntary movements (DYSKINESIAS) and muscle weakness (HEMIPARESIS).
Identifier: DOID:10991
Synonyms: Basal Ganglia Vascular Disease; basal ganglia vascular diseases; Lenticulostriate Vascular Disease; Lenticulostriate Vascular Diseases; Lenticulostriate Vasculopathies; Lenticulostriate Vasculopathy
Parent terms: is a cerebrovascular disease; is a basal ganglia disease
Evidence codes: IEA electronic annotation

Associated genes (2):
- Gel (Gelsolin): marker via orthology, IEA based on GSN (Hsa)
- qua (quail): marker via orthology, IEA based on GSN (Hsa)
